Organism: Sus scrofa
Source: Gene Ontology annotations
Aspect: molecular function
Evidence codes: IBA biological aspect of ancestor; IEA electronic annotation

Genes annotated directly (5):
- PARP1 (poly(ADP-ribose) polymerase 1): enables, IBA; IEA
- PARP16 (poly(ADP-ribose) polymerase family member 16): enables, IEA
- PARP2 (poly(ADP-ribose) polymerase 2): enables, IBA; IEA
- PARP3 (poly(ADP-ribose) polymerase family member 3): enables, IEA
- PKM (pyruvate kinase M1/2): enables, IEA

GO term: NAD+-protein-aspartate ADP-ribosyltransferase activity
Catalysis of the reaction: L-aspartyl-[protein] + NAD+ = 4-O-(ADP-D-ribosyl)-L-aspartyl-[protein] + nicotinamide.
Identifier: GO:0140806
Parent terms: is a NAD+-protein mono-ADP-ribosyltransferase activity
